GO term: BAX complex
Species: Homo sapiens
Database: Gene Ontology annotations
Description: An oligomeric protein complex consisting of BAX, a member of the Bcl-2 family of anti- and proapoptotic regulators.
Identifier: GO:0097144
Parent terms: is a Bcl-2 family protein complex
Aspect: cellular component
Evidence codes: IDA direct assay; IEA electronic annotation

Genes annotated directly (1):
- BAX (BCL2 associated X, apoptosis regulator): part of, IDA PMID:14522999; IDA PMID:17024184; IDA PMID:19074440; IDA PMID:19767770; 3 more
